Organism: Homo sapiens
Source: GeneSigDB
Tissue: Breast
Study organism: Human
Platform: affy_U133Plus2
Source paper: PMID 18498629, GeneList1

Genes (183):
SKP2, PAICS, LAMA2, GINS1, CDK1, PBK, CENPM, DOCK8, PDGFD, TYMS, CDCA3, TPX2, NCAPG, KIF11, AURKA, STAMBPL1, ACKR1, PTGER4, PLAC9, AC026271.3, PTGS2, BUB1, ZEB2, CENPF, CDC7,
KIF14, PLSCR4, SACK1D, GTSE1, RUMY3, KIF2C, EBF1, RACGAP1, TRIP13, SLIT2, UBE2T, E2F3, MKI67, CSE1L, ANGPTL1, CCNB2, CENPK, MMRN2, ABI3BP, FANCI, SH3D19, PRICKLE2, VRK1, PTTG1, DTL,
KIF18B, MAD2L1, IER2, COQ6, EBF2, CENPU, CHRDL1, TBC1D31, CKS2, CCNE2, H2AX, DDX39A, NUF2, FOXM1, CDH5, ZCCHC24, GNG2, KIF4A, CYBRD1, DEPDC1B, SPARCL1, EPAS1, AURKB, FOS, KMT2A,
LMNB1, TGFBR2, GNG11, MYBL1, CCNA2, SYNE3, NR4A1, NUSAP1, FEN1, FOSB, MTHFD2, DLC1, MELK, KIF20A, MCM6, ZFP36, NFATC2, PCNA, PRC1, STMN1, ADGRF5, BUB1B, PTPN21, RUNX1T1, MEOX1,
ADRA2A, COL14A1, RECK, IQGAP3, CEP55, HMMR, TNS1, DLGAP5, KIF13B, TOP2A, DEPDC1, VWF, UBE2C, DSCC1, KIF15, COL16A1, ZNF423, RRM2, MCM10, PGM5, C3, HJURP, EGR1, ZDHHC3, ZWINT,
GINS2, JUN, ZNF367, ELK3, KIF23, CDC20, HELLS, RAD51AP1, DUSP1, HMGA1, SERPINB9, RMI2, JUNB, ATAD2, PTPRB, NDN, EMCN, KNL1, ADGRL4, E2F7, BRIP1, NDC80, DBF4, CDKN3, TMPO,
H2AZ1, UHRF1, TK1, IGF1, ECM2, PMP22, RBMS3, MEOX2, ABCA8, HMGB2, BIRC5, MND1, OGN, ASPM, CDCA5, EZH2, ANLN, RP5-1116C7.1, NEK2, CNRIP1, BBOF1, CENPA, CCNB1, RASSF5, FRMD6,
KCTD12, ANK2, AKAP12, ECT2, SGO2, PCLAF, TTK, NTN4

Signature: Breast_Loi08_239genes
Full annotated gene list of probe clusters (pclust) used in final classifier and global model
